Organism: Gallus gallus
Source: Gene Ontology annotations
Aspect: biological process
Evidence codes: IBA biological aspect of ancestor; IDA direct assay; IEA electronic annotation; ISS sequence or structural similarity

Genes annotated directly (5):
- EPB41L4B (erythrocyte membrane protein band 4.1 like 4B): involved in, IBA
- EPB41L5 (erythrocyte membrane protein band 4.1 like 5): involved in, IBA
- MYL6 (myosin, light chain 6, alkali, smooth muscle and non-muscle): involved in, IDA PMID:24072716
- PHACTR1 (phosphatase and actin regulator 1): involved in, IEA; ISS
- ROCK2 (Rho associated coiled-coil containing protein kinase 2): involved in, IBA

Genes annotated directly: involved in, IEA (6):
- LMO7 (LIM domain 7)
- CNN1 (calponin 1)
- LIMCH1 (LIM and calponin homology domains 1)
- CNN3 (calponin 3)
- CNN2 (calponin 2)
- MYH9 (myosin, heavy chain 9, non-muscle)

Genes annotated directly: involved in, IBA; IEA (4):
- ALKBH4 (alkB homolog 4, lysine demethylase)
- CDC42BPB (CDC42 binding protein kinase beta)
- MYH10 (myosin, heavy chain 10, non-muscle)
- MYH11 (myosin, heavy chain 11, smooth muscle)

Further genes annotated to more specific terms (60):
- A0A8V0Y055
- A0A8V0YA44
- A0A8V0ZUU8
- ACTA1 (actin alpha 1, skeletal muscle)
- ACTN1 (actinin, alpha 1)
- ACTN2 (actinin alpha 2)
- ANKRD1 (ankyrin repeat domain 1)
- ANLN (anillin actin binding protein)
- BBS5 (Bardet-Biedl syndrome 5)
- CAPN3 (calpain 3)
- CASQ2 (calsequestrin 2)
- CFLAR (CASP8 and FADD like apoptosis regulator)
- CSRP1 (cysteine and glycine rich protein 1)
- CSRP3 (cysteine and glycine rich protein 3)
- CUL3 (cullin 3)
- FHDC1 (FH2 domain containing 1)
- FHOD3 (formin homology 2 domain containing 3)
- FLII (FLII, actin remodeling protein)
- IGFN1 (immunoglobulin-like and fibronectin type III domain containing 1)
- IQGAP2 (IQ motif containing GTPase activating protein 2)
- IQGAP3 (IQ motif containing GTPase activating protein 3)
- ITGB5 (integrin subunit beta 5)
- KRT24 (keratin 24)
- KRT8 (keratin 8)
- LMOD1 (leiomodin 1)
- LMOD2 (leiomodin 2)
- LMOD3 (leiomodin 3)
- LOC107050773 (uncharacterized LOC107050773)
- LOC107051449 (beta-arrestin-1)
- LUZP1 (leucine zipper protein 1)
- MYBPC2 (myosin binding protein C, fast type)
- MYBPC3 (myosin binding protein C3)
- MYBPHL (myosin binding protein H like)
- MYL9 (myosin, light chain 9, regulatory)
- MYLK3 (myosin light chain kinase 3)
- MYOM1 (myomesin 1)
- MYOM2 (myomesin 2)
- MYOM3 (myomesin 3)
- MYOZ1 (myozenin 1)
- MYOZ2 (myozenin 2)
- MYPN (myopalladin)
- NEB (nebulin)
- NEBL (nebulette)
- NEURL2 (neuralized E3 ubiquitin protein ligase 2)
- NRAP (nebulin-related anchoring protein)
- PDGFRB (platelet derived growth factor receptor beta)
- PGM5 (phosphoglucomutase 5)
- PROX1 (prospero homeobox 1)
- RACGAP1 (Rac GTPase activating protein 1)
- RHOA (ras homolog family member A)
- RTKN (rhotekin)
- SIX5 (SIX homeobox 5)
- SRC (SRC proto-oncogene, non-receptor tyrosine kinase)
- TCAP (titin-cap)
- TMOD1 (tropomodulin 1)
- TMOD2 (tropomodulin 2)
- TNFAIP1 (TNF alpha induced protein 1)
- TNNT2 (troponin T2, cardiac type)
- TNNT3 (troponin T3, fast skeletal type)
- WDR1 (WD repeat domain 1)

GO term: actomyosin structure organization
A process that is carried out at the cellular level which results in the assembly, arrangement of constituent parts, or disassembly of cytoskeletal structures containing both actin and myosin or paramyosin. The myosin may be organized into filaments.
Identifier: GO:0031032
Synonyms: actomyosin organization; actomyosin structure organisation
Parent terms: is a actin cytoskeleton organization
Child terms with annotated genes: myofibril assembly (49); stress fiber assembly (10); actomyosin contractile ring organization (5); sarcomere organization (30); sarcomerogenesis (2)
